Familial hypercholanemia ORPHA:238475
Homo sapiens, Enrichr library Orphanet Augmented 2021

Set type: genes associated with a disease
Resource: http://www.orphadata.org/

Genes (103):
- AADAC (arylacetamide deacetylase)
- ACOX2 (acyl-CoA oxidase 2)
- AHSG (alpha 2-HS glycoprotein)
- ALDH4A1 (aldehyde dehydrogenase 4 family member A1)
- AMBP (alpha-1-microglobulin/bikunin precursor)
- AMOTL2 (angiomotin like 2)
- ANGPTL8 (angiopoietin like 8)
- AOX1 (aldehyde oxidase 1)
- APOA5 (apolipoprotein A5)
- ASS1 (argininosuccinate synthase 1)
- AZGP1 (alpha-2-glycoprotein 1, zinc-binding)
- BAAT (bile acid-CoA:amino acid N-acyltransferase)
- BCAR1 (BCAR1 scaffold protein, Cas family member)
- BOK (BCL2 family apoptosis regulator BOK)
- C11orf52 (chromosome 11 open reading frame 52)
- C1orf226 (chromosome 1 open reading frame 226)
- C8A (complement C8 alpha chain)
- CASKIN2 (CASK interacting protein 2)
- CDC42BPB (CDC42 binding protein kinase beta)
- CDC42EP4 (CDC42 effector protein 4)
- CEP170B (centrosomal protein 170B)
- CFB (complement factor B)
- CLDN1 (claudin 1)
- CLDN12 (claudin 12)
- CNOT12 (CCR4-NOT transcription complex subunit 12)
- COBL (cordon-bleu WH2 repeat protein)
- CTNND1 (catenin delta 1)
- CYP39A1 (cytochrome P450 family 39 subfamily A member 1)
- DAG1 (dystroglycan 1)
- DDAH1 (dimethylarginine dimethylaminohydrolase 1)
- EFNA1 (ephrin A1)
- EGFR (epidermal growth factor receptor)
- EPAS1 (endothelial PAS domain protein 1)
- EPB41L1 (erythrocyte membrane protein band 4.1 like 1)
- EPB41L4B (erythrocyte membrane protein band 4.1 like 4B)
- EPHX1 (epoxide hydrolase 1)
- ERRFI1 (ERBB receptor feedback inhibitor 1)
- FETUB (fetuin B)
- FGA (fibrinogen alpha chain)
- FGG (fibrinogen gamma chain)
- FGL1 (fibrinogen like 1)
- GJB1 (gap junction protein beta 1)
- GNG12 (G protein subunit gamma 12)
- GOLT1A (golgi transport 1A)
- HABP2 (hyaluronan binding protein 2)
- HPX (hemopexin)
- KCTD3 (potassium channel tetramerization domain containing 3)
- KIAA1217 (KIAA1217)
- KIF1C (kinesin family member 1C)
- LAMB2 (laminin subunit beta 2)
- LGR4 (leucine rich repeat containing G protein-coupled receptor 4)
- LRIG3 (leucine rich repeats and immunoglobulin like domains 3)
- LRP5 (LDL receptor related protein 5)
- MAOA (monoamine oxidase A)
- MAT1A (methionine adenosyltransferase 1A)
- MET (MET proto-oncogene, receptor tyrosine kinase)
- MMP15 (matrix metallopeptidase 15)
- MTARC2 (mitochondrial amidoxime reducing component 2)
- MTSS2 (MTSS I-BAR domain containing 2)
- NHERF2 (NHERF family PDZ scaffold protein 2)
- NHSL3 (NHS like 3)
- NR0B2 (nuclear receptor subfamily 0 group B member 2)
- PACSIN3 (protein kinase C and casein kinase substrate in neurons 3)
- PC (pyruvate carboxylase)
- PLXNB1 (plexin B1)
- PON2 (paraoxonase 2)
- PPIC (peptidylprolyl isomerase C)
- PTPN21 (protein tyrosine phosphatase non-receptor type 21)
- PTPRF (protein tyrosine phosphatase receptor type F)
- PTPRU (protein tyrosine phosphatase receptor type U)
- RAPH1 (Ras association (RalGDS/AF-6) and pleckstrin homology domains 1)
- RBP4 (retinol binding protein 4)
- RHBDF1 (rhomboid 5 homolog 1)
- RNF128 (ring finger protein 128)
- RRBP1 (ribosome binding protein 1)
- RTKN (rhotekin)
- S100A16 (S100 calcium binding protein A16)
- SAA4 (serum amyloid A4, constitutive)
- SDC4 (syndecan 4)
- SERPINA3 (serpin family A member 3)
- SERPINA4 (serpin family A member 4)
- SERPINA5 (serpin family A member 5)
- SERPINA6 (serpin family A member 6)
- SH3BP4 (SH3 domain binding protein 4)
- SH3D19 (SH3 domain containing 19)
- SHB (SH2 domain containing adaptor protein B)
- SHBG (sex hormone binding globulin)
- SLC44A3 (solute carrier family 44 member 3)
- SLC7A2 (solute carrier family 7 member 2)
- SOWAHB (sosondowah ankyrin repeat domain family member B)
- SPR (sepiapterin reductase)
- STEAP3 (STEAP3 metalloreductase)
- SYT7 (synaptotagmin 7)
- TEAD1 (TEA domain transcription factor 1)
- TJP1 (tight junction protein 1)
- TJP2 (tight junction protein 2)
- TMEM37 (transmembrane protein 37)
- TNS2 (tensin 2)
- TOM1L1 (target of myb1 like 1 membrane trafficking protein)
- TSKU (tsukushi, small leucine rich proteoglycan)
- UNC13B (unc-13 homolog B)
- VWA1 (von Willebrand factor A domain containing 1)
- YAP1 (Yes1 associated transcriptional regulator)
